DNA topoisomerase type II (double strand cut, ATP-hydrolyzing) activity
Escherichia coli K-12, Gene Ontology annotations

Catalysis of a DNA topological transformation by transiently cleaving a pair of complementary DNA strands to form a gate through which a second double-stranded DNA segment is passed, after which the severed strands in the first DNA segment are rejoined, driven by ATP hydrolysis. The enzyme changes the linking number in multiples of 2.

Identifier: GO:0003918
Synonyms: DNA topoisomerase type II activity
Parent terms: is a DNA topoisomerase activity; is a ATP-dependent activity, acting on DNA
Child terms with annotated genes: DNA negative supercoiling activity (2)
Aspect: molecular function
Evidence codes: EXP inferred from experiment; IBA biological aspect of ancestor; IDA direct assay; IEA electronic annotation

Genes annotated directly (4):
- gyrA (DNA gyrase subunit A): enables, EXP PMID:12051842; EXP PMID:18642932; IDA PMID:186775; EXP PMID:19965760; 3 more
- gyrB (DNA gyrase subunit B): enables, EXP PMID:12051842; EXP PMID:12051843; EXP PMID:18642932; EXP PMID:186775; 5 more
- parC (DNA topoisomerase IV subunit A): contributes to, IDA PMID:8227000; IBA | enables, IEA
- parE (DNA topoisomerase IV subunit B): enables, IEA; IBA

Complexes and other annotated entities (1):
- Topoisomerase IV: enables, IDA PMID:8227000
